# KGN

Organism: Homo sapiens
Source: Harmonizome dataset GDSC Cell Line Gene Expression Profiles
Set type: cell line
Association: gene-cell line associations by differential expression of gene across cell lines
Measurement: gene expression by microarray

A immortal human ovary-derived fibroblast cell line cell that has the characteristics: Granulosa cell tumor. Possible to produce progesterone after HCG addition. Cell growth is slow. (Cell Line Ontology, CLO_0051454)

High expression (145):
NPPB, CLDN11, PGM1, NMT2, LOX, BST1, CEMIP, STAR, LRRC2, SFRP4, PLS3, ECI2, PDHB, KLF2, SH2D4A, PSD3, TRIM58, FBXL5, HERC4, ANXA5, PTGIS, SYNC, RRAD, AOX1, OXTR,
GPR176, NEK7, HEG1, RHOA, ITGB1, PCID2, TRAM2, MATN2, ADAMTS1, ABHD5, PGRMC2, NGF, RECK, PRUNE2, FOXL2, KRT3, CD200, FBLN2, PKD2, ACO1, HEBP1, EVI5, REXO2, NLRP1, TMEM47,
KRT32, KRT34, SEC23A, COL3A1, PRKAG2, PRDX4, EDIL3, WNT2B, SH3BP4, SERPINE1, CLIC4, SLC16A2, VCAM1, PDLIM5, DUSP1, FGF2, ALDH1B1, KRT33B, TAGLN, ADAM9, CNN3, NFYB, APPL2, FSTL1, IL6ST,
BEX1, APBB2, ERCC6, DSE, KLHL4, CETP, LXN, EFL1, PARVA, GADD45A, GNG12, SMURF2, PLSCR4, GLRX, RBM7, GJA1, ACSL4, SPOCK1, VGLL3, RIN2, GCKR, EFEMP2, SRY, TNP1, CALD1,
KRT33A, CTIF, GBE1, GATA4, DNAJB4, SEPTIN10, AK5, TMEM14B, DMD, ACTA2, DRC9, FOLR3, NPY1R, IQCK, MYL6, CPZ, CMKLR2, RTN4, CDH11, F3, TUBB6, GLRB, PIEZO2, CAPN2, CPE,
CD59, CORO1C, EFEMP1, WDR1, ATP13A3, SMAD3, FNDC4, VEGFC, RWDD2A, RNASE1, FERMT2, ATP10D, AMPH, STC2, CTNNAL1, CCNI, TEF, NRP2, MPDZ, PDGFRA

Low expression (224):
ARL6IP4, BAZ1B, RHBDD3, TRRAP, HHCM, ZNF710, MTF1, LAMC3, CDK11B, XYLB, MYF5, PSD4, ZDHHC11, SNRNP200, RBM12B, PNMT, C1QL1, CR1, PLCG2, RBFOX1, POLR2J, HIC2, IKZF4, ZNF394, TOX,
TCF20, RBM14, TFAP2B, SLC5A6, BAZ2A, ZBTB7B, IL2RG, ELMO3, TYW1, HAAO, ZNF3, BACH2, HNRNPL, H3C2, ELAVL3, IER2, DIAPH1, UBB, BUD31, CEACAM7, EDC3, SIRT7, PMS2P3, ICAM5, PRX,
DDX11, FUT2, DUS4L, TMEM94, RAD52, TRIM32, SURF2, WFDC8, FOLH1B, CBLL1, TOP3A, OMD, MCM7, NSUN5, ALX4, NSUN5P2, CORO7, POP7, TOMM40, MEPCE, CRCP, WRAP73, RBBP5, SMG7, FKBP6,
KMT5A, CRMP1, SULT1A2, FUT6, ESRRA, DDX27, HMHB1, SMG5, CPN2, SLC6A9, SFI1, IL6R, MYB, DBF4, LAD1, TAT, LMTK1, PMS2P1, LOC647070, BUD23, LINS1, AGFG2, TAF1C, GREB1, HAS1,
DLG3, DDT, ZSCAN5A, CRP, H4C5, CDK5RAP1, HAUS5, DEPDC5, FLAD1, ASCC2, CCNT1, EEF1A2, IL1R2, HPS4, PICK1, ITPKC, H2BC9, CNNM4, VGF, INSR, CISH, EIF3K, PPP6R3, IRF2BP1, EXTL3,
HOXC13, PASK, CD2BP2, SYT17, NUDT7, PIAS4, LGALS9, C5, RAD9A, TNNI2, PITPNM1, TUG1, SNED1, BRMS1, RBMX2, TMEM38B, CST4, SFT2D2, PPAN, SIDT1, ZBTB43, FASLG, TNFRSF13B, IL2RA, CLK3,
H2BC10, TNRC6B, NFYA, NSUN5P1, GOLGA2P5, HBA2, DNAI7, POU2F1, ZNF589, TCAP, GTPBP3, KLHL24, TTLL4, RPRM, CYP4A11, KLHL25, CRKL, SERPINF2, INSL3, ENO3, H2BC7, TFIP11, H2AC4, ATP6V0B, TKFC,
RBM4B, LSG1, E4F1, POR, RAB3IL1, NELFCD, PMS2P2, MAGEA10, PMCH, ITIH3, DUS1L, ZNF764, SYNJ1, NFX1, ERG, KRT8P12, TNK2, KCTD7, KLC2, NCOA2, MACO1, CEP164, CEP72, MFAP5, COL9A2,
PTCH1, STYXL1, MPHOSPH10, FBXL15, PTCD1, SPATA2, FGF18, ADRM1, CLK4, RIMS2, SPRR1A, SPIN2A, DLX4, MDFI, CNPY3, INE1, MEN1, DND1, ITIH5, USP19, PRKCSH, MLX, IGHD, TIPIN
